Organism: Homo sapiens
Source: Harmonizome dataset HMDB Metabolites of Enzymes
Set type: metabolite
Association: protein-metabolite associations by manual literature curation
Measurement: association by literature curation

Genes (77):
PLD3, PLA2G4A, PLA2G4D, CEPT1, PLSCR5, PLD1, LYPLA1, LCAT, BDH1, PLCD3, PLA2G3, PLSCR3, PITPNB, ATP10B, CHPT1, PITPNA, PLA2G2F, SGMS2, ATP11A, PCYT1B, PEBP4, PLA2G1B, PLTP, PLSCR2, LRAT,
PLA2G2A, PLA2G5, PLA2G4E, ATP8B4, PLA2G4B, PLA2G2D, PLD2, ATP11B, PTDSS1, APOA5, CHKA, ATP10A, LPCAT1, SGMS1, LPCAT3, PLSCR4, PLA2G6, PITPNM1, PCYT1A, LPCAT2, ATP8B3, PEBP1, PLA2G12B, ATP8A1, ATP11C,
PLSCR1, PLD4, SCGB1A1, MOGAT2, PCTP, PLA2G2E, ATP8B1, CLC, PLD6, ABCB4, PLA2G12A, LYPLA2, PLB1, PLA2G10, PLA2G4C, PITPNM2, PLA2G15, PLA2G2C, PLA2G4F, PEMT, PNPLA6, ATP9A, ATP8A2, ARFGAP1, ATP10D,
PITPNM3, ATP8B2

Gene set: PC(22:6(4Z,7Z,10Z,13Z,16Z,19Z)/22:1(13Z))
Link: http://www.hmdb.ca/metabolites/HMDB08743
